GO term: benzodiazepine receptor binding
Species: Xenopus tropicalis
Database: Gene Ontology annotations
Description: Binding to a peripheral benzodiazepine receptor (PBR).
Identifier: GO:0030156
Parent terms: is a signaling receptor binding
Aspect: molecular function
Evidence codes: IBA biological aspect of ancestor

Genes annotated directly (1):
- tspoap1 (TSPO associated protein 1): enables, IBA
